Organism: Caenorhabditis elegans
Source: Alliance of Genome Resources curated wild-type expression

Genes expressed here (3):
- elt-6 (Transcription factor elt-6): (Nematoda Life Stage, in situ reporter) PMID:11532911
- ten-1 (EGF-like domain-containing protein;Teneurin-1;Tox-GHH domain-containing protein): (Nematoda Life Stage, in situ reporter) PMID:15936327
- egl-18 (Putative transcription factor egl-18): (Nematoda Life Stage, in situ reporter) PMID:11532911

Structure: ABplapapppp
embryonic cell
Identifier: WBbt:0006209
Parent terms: is a embryonic cell
